Relations of Homo sapiens PREPL in MSigDB transcription factor motif sets, through Pathway Commons

PREPL has its expression controlled by CEBPA; CEBPD; FOXO4; NF1; STAT1; YY1.